Set: PMC8256865-supp Gr.268490.120 Supplemental Data S1.xlsx-KMT2A-AFF1 GRN edges-Unnamed 1 KMT2A
Species: Homo sapiens
Database: Enrichr library Rummagene transcription factors
Study: PMC8256865
Set type: gene sets mined from supplementary tables of open-access papers
Resource: https://rummagene.com/

Genes (82):
CLOCK, MEF2C, FLI1, SMAD4, HMGB2, ZNF143, IRF4, E2F5, FOXP1, GTF2I, PIAS2, PTTG2, IRF1, NFIL3, BHLHE41, ABL1, MEIS1, IKZF2, RUNX1, IKZF1, TEF, ETS2, TGIF1, EGR1, PTTG3P,
ELF1, UHRF1, MEF2A, JUN, KMT2A, NFATC3, SMAD1, JUND, BPTF, SMAD2, EBF1, ZHX3, REL, ARNT, NR3C1, HIVEP2, MYB, IRF8, ZNF148, CBFB, KLF9, RREB1, BCL6, IRX5, IRF2,
MAZ, NCOR1, PATZ1, FOSL2, PTTG1, CREB1, RBPJ, NFE2L1, NFYA, FOXJ3, PAX5, SREBF2, PAX6, BACH2, CNBP, FOXO3, RUNX2, TCF12, ATF4, CTCF, LEF1, NFATC2, GTF2A1, HOXA9, STAT1,
LMO2, YY1, HBP1, POU2F1, NFKB1, ARID5B, CEBPA
